# rno-miR-127-3p

Organism: Rattus norvegicus
Source: miRDB v6.0
Method: targets predicted by MirTarget, scored from 50 to 100; a score above 80 is most likely real

Predicted targets, score 80 to 90 (4):
- Kif3b (kinesin family member 3B)
- Trmt9b (tRNA methyltransferase 9B (putative))
- Uox (urate oxidase)
- Vamp2 (vesicle-associated membrane protein 2)
